Spint2
Mus musculus, miEAA, NPInter mature

microRNAs (7):
- mmu-miR-21a-3p
- mmu-miR-330-3p
- mmu-miR-382-3p
- mmu-miR-582-3p
- mmu-miR-668-3p
- mmu-miR-671-3p
- mmu-miR-692
